KANSL1 (Homo sapiens): relations recorded in curated interaction databases

KANSL1 interacts with ASH2L (BioGRID) [PMID 24981860]; ATN1 (BioGRID) [PMID 24981860]; BAZ1B (BioGRID) [PMID 32518374]; BUB3 (BioGRID) [PMID 24981860]; CALCOCO2 (IntAct/BioGRID) [PMID 16189514, 25416956, 31515488]; CCDC136 (IntAct/BioGRID) [PMID 25416956]; CCDC85B (IntAct/BioGRID) [PMID 16189514]; CDC5L (IntAct/BioGRID) [PMID 17043677, 20467437, 31413325]; CDR2 (IntAct/BioGRID) [PMID 25416956, 31515488]; CEP70 (IntAct/BioGRID) [PMID 16189514, 25416956]; CTCF (BioGRID) [PMID 22939629]; CXXC1 (BioGRID) [PMID 24981860]; DHX8 (BioGRID) [PMID 22939629]; DISC1 (IntAct/BioGRID) [PMID 17043677, 31413325]; DPY30 (BioGRID) [PMID 24981860]; DTNBP1 (IntAct/BioGRID) [PMID 25416956]; DUS2 (IntAct/BioGRID) [PMID 28514442, 33961781]; ECI2 (IntAct/BioGRID) [PMID 28514442, 33961781]; ELF1 (IntAct/BioGRID) [PMID 35140242]; ELF2 (IntAct/BioGRID) [PMID 35140242]; ELF4 (IntAct/BioGRID) [PMID 35140242]; EXOC1 (BioGRID) [PMID 17043677]; FOXK2 (IntAct/BioGRID) [PMID 25609649, 28514442, 33961781]; FSD2 (IntAct/BioGRID) [PMID 25416956]; FZR1 (BioGRID) [PMID 33306668].
KANSL1 interacts with GOLGA2 (IntAct/BioGRID) [PMID 21516116, 25416956]; H2AX (BioGRID) [PMID 28242625]; H2AZ1 (BioGRID) [PMID 35271311]; H4C1 (BioGRID) [PMID 30804502]; H4C11 (BioGRID) [PMID 30804502]; H4C12 (BioGRID) [PMID 30804502]; H4C13 (BioGRID) [PMID 30804502]; H4C14 (BioGRID) [PMID 30804502]; H4C15 (BioGRID) [PMID 30804502]; H4C16 (BioGRID) [PMID 30804502]; H4C2 (BioGRID) [PMID 30804502]; H4C3 (BioGRID) [PMID 30804502]; H4C4 (BioGRID) [PMID 30804502]; H4C5 (BioGRID) [PMID 30804502]; H4C6 (BioGRID) [PMID 30804502]; H4C8 (BioGRID) [PMID 30804502]; H4C9 (BioGRID) [PMID 30804502]; HCFC1 (BioGRID) [PMID 24981860]; HCFC2 (BioGRID) [PMID 24981860]; HNF4A (IntAct/BioGRID) [PMID 35140242]; HOOK2 (IntAct/BioGRID) [PMID 21516116, 25416956]; HSPB1 (IntAct/BioGRID) [PMID 25277244]; KANSL2 (IntAct/BioGRID) [PMID 24788516, 24981860, 28514442, 33961781]; KANSL3 (BioGRID) [PMID 24981860, 33961781]; KAT14 (BioGRID) [PMID 24981860].
KANSL1 interacts with KAT8 (IntAct/BioGRID) [PMID 16227571, 19854137, 21217699, 24981860, 32518374]; KDM1A (IntAct/BioGRID) [PMID 23455924]; KDM6A (BioGRID) [PMID 24981860]; KIFC3 (IntAct/BioGRID) [PMID 25416956, 31515488]; KMT2A (BioGRID) [PMID 24981860]; KMT2B (BioGRID) [PMID 24981860]; KRT15 (IntAct/BioGRID) [PMID 16189514, 25416956, 31515488]; L3MBTL2 (BioGRID) [PMID 24981860]; MAGEA12 (IntAct/BioGRID) [PMID 25416956]; MBIP (BioGRID) [PMID 24981860]; MCRS1 (IntAct/BioGRID) [PMID 24981860, 28514442, 33961781]; MDFI (IntAct/BioGRID) [PMID 21516116]; MEN1 (BioGRID) [PMID 24981860]; MYB (IntAct/BioGRID) [PMID 35140242]; MYC (IntAct/BioGRID) [PMID 29467282, 35140242]; NECAB2 (IntAct/BioGRID) [PMID 16189514, 25416956]; NINL (IntAct/BioGRID) [PMID 16189514]; NLE1 (BioGRID) [PMID 37689310]; NUP43 (BioGRID) [PMID 37689310]; NUP62 (IntAct/BioGRID) [PMID 21516116, 25416956]; NUTM1 (IntAct/BioGRID) [PMID 25416956]; OGT (IntAct/BioGRID) [PMID 27705803]; PCGF6 (BioGRID) [PMID 24981860]; PHF20 (IntAct/BioGRID) [PMID 24981860, 28514442, 33961781]; PHF20L1 (IntAct/BioGRID) [PMID 24981860, 28514442, 33961781].
KANSL1 interacts with PLEKHA5 (IntAct/BioGRID) [PMID 20936779]; PNMA1 (IntAct/BioGRID) [PMID 25416956]; PSME3 (IntAct/BioGRID) [PMID 16189514]; RBBP5 (BioGRID) [PMID 21502505, 24981860]; RERE (BioGRID) [PMID 24981860]; RIGI (BioGRID) [PMID 32513696]; RPL37A (BioGRID) [PMID 24981860]; SETD1A (BioGRID) [PMID 24981860]; SETD1B (BioGRID) [PMID 24981860]; SGF29 (BioGRID) [PMID 24981860]; SMAD3 (BIND/IntAct/BioGRID) [PMID 15231748]; SPAG5 (IntAct/BioGRID) [PMID 25416956]; TADA3 (BioGRID) [PMID 24981860]; TFIP11 (IntAct/BioGRID) [PMID 21516116, 25416956, 31515488]; THSD4 (BioGRID) [PMID 33961781]; TOP3B (BioGRID) [PMID 35748872]; TPM2 (IntAct/BioGRID) [PMID 28514442]; TRAF1 (IntAct/BioGRID) [PMID 28514442, 33961781]; TRAF2 (IntAct/BioGRID) [PMID 16189514, 31515488]; TRAF3IP1 (IntAct) [PMID 17043677, 31413325]; TRAF4 (IntAct/BioGRID) [PMID 25416956]; TRIM25 (BioGRID) [PMID 29117863]; TRIM27 (IntAct/BioGRID) [PMID 25416956, 31515488]; USHBP1 (IntAct/BioGRID) [PMID 16189514]; VCL (BIND) [PMID 15163412].
KANSL1 interacts with VIRMA (BioGRID) [PMID 29507755]; WDR5 (IntAct/BioGRID) [PMID 15960975, 19854137, 24788516, 24981860, 26186194, 26496610 and 4 more]; YEATS2 (BioGRID) [PMID 24981860]; YY1 (IntAct/BioGRID) [PMID 35140242]; ZNF335 (IntAct) [PMID 19131338]; ZNF608 (BioGRID) [PMID 24981860]; ZNF609 (BioGRID) [PMID 24981860]; ZZZ3 (BioGRID) [PMID 24981860].
KANSL1 is in a complex with ASH2L (CORUM) [PMID 15960975]; C17orf49 (CORUM) [PMID 15960975]; CHD8 (CORUM) [PMID 15960975]; E2F6 (CORUM) [PMID 15960975]; HCFC1 (IntAct/CORUM) [PMID 14681455, 15960975, 20018852, 24244196, 24788516, 25971333]; HSPA4 (CORUM) [PMID 15960975]; INO80C (CORUM) [PMID 15960975]; KANSL2 (IntAct/CORUM) [PMID 14681455, 20018852, 24244196, 24788516, 25971333]; KANSL3 (IntAct/CORUM) [PMID 14681455, 20018852, 24244196, 24788516, 25971333]; KAT8 (IntAct/CORUM) [PMID 14681455, 15960975, 16227571, 20018852, 24244196, 24788516 and 1 more]; KMT2A (CORUM) [PMID 15960975]; LAS1L (CORUM) [PMID 15960975]; MCRS1 (IntAct/CORUM) [PMID 14681455, 15960975, 20018852, 24244196, 24788516, 25971333]; MGAM (CORUM) [PMID 15960975]; MSL2 (CORUM) [PMID 16227571]; MSL3 (CORUM) [PMID 16227571]; OGT (IntAct/CORUM) [PMID 14681455, 20018852, 24244196, 24788516, 25971333]; PELP1 (CORUM) [PMID 15960975]; PHF20 (IntAct/CORUM) [PMID 14681455, 15960975, 20018852, 24244196, 24788516, 25971333]; PRPF31 (CORUM) [PMID 15960975]; RBBP5 (CORUM) [PMID 15960975]; RNF2 (CORUM) [PMID 15960975]; RUVBL1 (CORUM) [PMID 15960975]; SENP3 (CORUM) [PMID 15960975]; TAF1 (CORUM) [PMID 15960975].
KANSL1 is in a complex with TAF4 (CORUM) [PMID 15960975]; TAF6 (CORUM) [PMID 15960975]; TAF7 (CORUM) [PMID 15960975]; TAF9 (CORUM) [PMID 15960975]; TEX10 (CORUM) [PMID 15960975]; WDR5 (IntAct/CORUM) [PMID 14681455, 15960975, 20018852, 24244196, 24788516, 25971333].